corpus callosum agenesis-intellectual disability-coloboma-micrognathia syndrome
Saccharomyces cerevisiae S288C, Alliance of Genome Resources disease annotations

A syndromic X-linked intellectual disability characterized by agenesis of the corpus callosum, intellectual disability, ocular coloboma, micrognathia, sensorineural hearing loss, skeletal anomalies, and short stature that has material basis in mutation in the IGBP1 gene on chromosome Xq13.1.

Identifier: DOID:0060816
Synonyms: agenesis of corpus callosum with impaired intellectual development, ocular coloboma, and micrognathia; agenesis of corpus callosum with mental retardation, ocular coloboma and micrognathia; Graham-Cox syndrome; IGBP1-related condition; MENTAL RETARDATION, X-LINKED, SYNDROMIC 28; MRXS28
Parent terms: is a syndromic X-linked intellectual disability; is a coloboma; is a Agenesis of Corpus Callosum; is a Micrognathism
Evidence codes: IEA electronic annotation

Associated genes (1):
- TAP42 (Tap42p): implicated via orthology, IEA based on IGBP1 (Hsa)
